Organism: Drosophila melanogaster
Source: Gene Ontology annotations
Aspect: molecular function
Evidence codes: IBA biological aspect of ancestor; IDA direct assay; IEA electronic annotation; IMP mutant phenotype; ISS sequence or structural similarity

Genes annotated directly (2):
- Had1 (beta Hydroxy acid dehydrogenase 1): enables, IMP PMID:28119; IDA PMID:4328697; IEA; IBA
- Had2 (beta Hydroxy acid dehydrogenase 2): enables, IEA; ISS; IBA

GO term: L-gulonate 3-dehydrogenase activity
Catalysis of the reaction: L-gulonate + NAD+ = 3-dehydro-L-gulonate + H+ + NADH.
Identifier: GO:0050104
Parent terms: is a oxidoreductase activity, acting on the CH-OH group of donors, NAD or NADP as acceptor
